OPA3 (Homo sapiens): relations recorded in curated interaction databases

OPA3 interacts with ACP2 (BioGRID) [PMID 33961781]; AIFM1 (BioGRID) [PMID 34079125]; APP (BioGRID) [PMID 21832049]; ATP5F1A (BioGRID) [PMID 27499296]; ATP5F1C (BioGRID) [PMID 27499296]; ATP5PF (BioGRID) [PMID 27499296]; ATP5PO (BioGRID) [PMID 27499296]; C1QBP (BioGRID) [PMID 27499296]; CFTR (IntAct) [PMID 36012204]; CLPB (BioGRID) [PMID 27499296]; COX5A (BioGRID) [PMID 27499296]; DDRGK1 (BioGRID) [PMID 32807901]; ECH1 (BioGRID) [PMID 27499296]; ESR2 (BioGRID) [PMID 29509190]; GYPA (BioGRID) [PMID 33961781]; H3C13 (IntAct) [PMID 30021884]; H3C14 (IntAct) [PMID 30021884]; H3C15 (IntAct) [PMID 30021884]; HNF4A (BIND) [PMID 14988562]; IDE (BioGRID) [PMID 27499296]; IMMP1L (IntAct/BioGRID) [PMID 31617661]; IMMP2L (IntAct/BioGRID) [PMID 31617661]; KDM1A (IntAct/BioGRID) [PMID 23455924]; LAMC1 (BioGRID) [PMID 27499296]; MTCH2 (BioGRID) [PMID 27499296].
OPA3 interacts with NRDC (BioGRID) [PMID 27499296]; NRG1 (BioGRID) [PMID 26186194, 33961781]; NXF1 (BioGRID) [PMID 22658674]; PARL (IntAct/BioGRID) [PMID 31617661]; PCDHGB1 (IntAct/BioGRID) [PMID 28514442, 33961781]; PCDHGB2 (BioGRID) [PMID 33961781]; PCDHGB4 (IntAct/BioGRID) [PMID 28514442]; PCDHGB6 (BioGRID) [PMID 33961781]; PHYHIPL (BioGRID) [PMID 27499296]; PRMT6 (IntAct/BioGRID) [PMID 23455924]; SCO1 (BioGRID) [PMID 27499296]; SCO2 (BioGRID) [PMID 27499296]; SLC15A1 (IntAct/BioGRID) [PMID 28514442]; STARD7 (BioGRID) [PMID 27499296]; STOML2 (BioGRID) [PMID 27499296]; SUV39H1 (IntAct/BioGRID) [PMID 23455924]; TIMM23 (BioGRID) [PMID 27499296]; TMEM154 (BioGRID) [PMID 33961781]; TMEM9 (BioGRID) [PMID 33961781]; TNFRSF17 (IntAct/BioGRID) [PMID 28514442, 33961781]; UBC (BioGRID) [PMID 28190767]; VSTM1 (BioGRID) [PMID 33961781]; YME1L1 (BioGRID) [PMID 27499296].